Kinase: VRK1 (VRK serine/threonine kinase 1)
Species: Homo sapiens
Database: KEA3, STRING.bind library
Content: physical partners from STRING

Interacting proteins (29):
ANKLE2 AURKA AURKB AURKC BYSL CDK5RAP2 CKAP5 CRY1 CRY2 CSNK1G3 DUSP4 H3-7 HNRNPA1 JUN LTV1 PER1 PER2 PER3 PLK3 PNO1 RIOK1 RIOK2 RPS3 TIMELESS TP53
TSR1 TUBD1 TUBG1 TUBG2
